Gene list: SK-UT-1
Species: Homo sapiens
Database: Harmonizome dataset GDSC Cell Line Gene Expression Profiles
Set type: cell line
Association: gene-cell line associations by differential expression of gene across cell lines
Measurement: gene expression by microarray

High expression (205):
ZNF263, OGFOD1, TRIM21, ABL1, LCAT, DNPEP, NAB2, HARS1, IP6K1, SETX, FAM53C, RNF25, CRK, RELB, MON2, CXCL3, CTDNEP1, ARIH2, PPP1R10, RRP12, GAPVD1, MRM3, CCL7, GCC1, RAD51B,
RBM15, SOCS6, LARP6, KRT33B, PPRC1, ZNF222, MYO1C, PDCD11, MAT2A, ENC1, CLCF1, PDS5A, KLF10, RBM15B, SCO2, SUPV3L1, NFKBIL1, ESYT1, EP300, ZNF419, BANP, NOLC1, SLC25A28, LRRC49, ZFHX4,
DHDDS, TSSC4, DDX3X, CA5BP1, DENND1A, PMM1, ZNF408, PARP12, CEP164, SLC6A1, DDX28, NAV3, ZCCHC8, NPFF, SLC9A1, ADAM17, PPP1R15A, IFRD2, NXT1, RBBP6, ZNF593, DHX30, FKBPL, MEIS3P1, EXOC7,
RING1, LAMA2, BABAM2, PVR, PUS1, BMS1, TOR1AIP1, RAB11FIP3, IL13RA2, ASB6, GMEB1, TWNK, RBM5, GLRB, TTC4, TFPT, VPS13D, IP6K2, GCG, HERC6, DDX21, SETD2, MYBBP1A, LONP1, RRP9,
OSBPL8, NABP2, USP4, YTHDC1, MEPCE, BRD2, PTPN11, ZNF202, SDAD1, BRD9, ZRSR2, THAP7, SLTM, OGFR, TRIM26, KDM5C, NOC3L, ZNF768, FLAD1, MYO9A, ICE1, TRANK1, TLCD3A, NDEL1, DCLK2,
QRICH1, FOXE3, PIK3R1, MORC2, PSMD9, USP9X, SAP30BP, AXIN1, ALG13, ABCA8, TNFRSF10B, WDR74, MSTO1, RELA, WDR25, PES1, TATDN2, GTPBP2, UBP1, IFIH1, EMCN, XPO6, SIRT6, CXCL2, DCAF10,
RMND5B, RAD54L2, ARHGEF11, ZBTB35, KEAP1, DCP1A, FOSL2, NFIB, SUPT6H, NXF1, CUBN, IFIT5, RPA4, EGLN2, RNF41, ZNF638, DMWD, CSNK1A1, CH25H, AGO3, MED18, VPS37C, SGSH, DGCR8, CHMP7,
SIRT1, CENPT, RRP8, QTRT1, NFE2L1, E4F1, ADAR, PLEKHM2, ZNF140, TMEM11, GABPB2, NISCH, PHACTR4, PF4V1, SYDE1, BSDC1, RBM25, COX15, JADE1, SLC15A3, ENTR1, TAF6L, CLINT1, PTPRH, EXOG,
BCL10, ATN1, SUPT7L, IRF7, SERPINB8

Low expression (176):
KIAA0894, SUCLA2, COX6C, CYP3A5, SARNP, UCHL3, ERMP1, PLCH1, UBB, C1GALT1, NYX, CARMIL1, IRS1, SH2D2A, RPL7, RASGRF1, MYL4, TBC1D22A, OR2S2, ITGB3BP, PLEKHA5, AQP1, H2AC15, TM9SF2, SETBP1,
SHANK2, UQCRB, DNAJC6, EIF3H, PCNX2, BOLA1, ALDH3B1, HSPA1B, TLR4, RPS25, LNPEP, ATP5F1C, RAB27B, LY86, RPL38, PTGIS, RPL31, SLC1A2, CD28, KYAT1, RPL7A, MCTS1, MICU2, PRSS12, GLRA3,
TRA, AGL, CRHR1, CYP24A1, COX7B, DNAJB14, LMBRD1, EPS8, SULT1E1, TSPAN13, HERC3, RSRC1, H2AC14, SEC31A, TBX5, TPTE, RPL22, STXBP5L, MMP11, RPL9, ANGPT1, FOXP1, SUMO4, SAP18, NEK11,
SDHC, BBS4, NDUFA2, MACO1, FAM20B, CRLF1, WNT6, PDE6D, CDK14, EIF3E, GPLD1, KCNAB1, AUH, DSG1, APOBEC1, ALG5, DSC2, COX7C, GAS2, ACADS, CSF2, RAG1, AGA, NACA, ARL15,
CNTNAP2, TBC1D4, CLDN8, AP3B1, MFAP5, AKR1D1, RPL30, ADAMTS20, UBL4A, SRI, IGF1R, EFNA3, POMP, NCOA2, CELF3, RPL24, SYTL2, PAM, SUCLG1, HIBCH, ASIC3, SERPINI1, OPN3, ERG, PIEZO2,
GABRB1, PGK1, ESRRG, PRR4, SPCS3, SLC6A20, LYPLA1, NR1H4, LILRB2, SYNPO2, GNG3, CACNG4, CD46, AGPS, TMEM14A, SCAMP5, TYW2, TPM3, ZPBP, KCNH7, SLIT3, CCL22, NFS1, QTMAN, RPL17,
HR, MTSS1, OSTF1, NHLH2, MRE11, GABARAPL2, MSH2, ZNF154, LIG4, MTRF1, KLK15, BBS9, ARID3A, GSR, GAPDH, GRIK2, RPA3, TGFBR1, CEACAM1, CRADD, ZNF277, TRAPPC9, PRSS8, AKR1B1, NDUFB5,
PLP1
